Organism: Mus musculus
Source: MSigDB 2026.2.Mm, Mammalian Phenotype Ontology

Members (35):
Irag1, Lmod1, Cav1, Or51e1, Dlg1, Mtmr14, Atp2b4, Ppp1r14a, Fgf2, Slc3a1, Apex1, Il10, Chrm4, Smtn, Stk39, P2ry6, Cavin1, Chrm3, Entpd1, Arhgef12, Asic2, Adra1b, Acta2, Kcna5, Nrtn,
Slc8a1, Chrm2, Prkg1, Nr1h2, Arhgap18, Adra1a, Myh11, Ren1, Ncf1, Smtnl1

Gene set: MP_IMPAIRED_SMOOTH_MUSCLE_CONTRACTILITY
inability or reduced ability of the smooth muscle to shorten or to develop increased tension
Exact source: MP:0000740
